Hemangiopericytoma
Homo sapiens, Enrichr library Rare Diseases AutoRIF ARCHS4 Predictions

Set type: genes associated with a disease
Resource: https://amp.pharm.mssm.edu/geneshot/

Genes (200):
ABCC1, ABL1, ACIN1, ACTN4, ADIPOR2, AKT1, AKT1S1, ALDH4A1, ANAPC2, ANKRD52, AP1B1, AP3D1, APH1A, ARFGAP1, ARHGEF11, ATN1, ATRN, ATXN2L, ATXN7L3, BAG6, BCAR1, BLTP2, BSG, C4A, CALR,
CAPN1, CAPNS1, CARM1, CCAR2, CD81, CDC42BPB, CDC42EP1, CENPB, CERS2, CHMP4B, CHPF, CHPF2, CIC, CLCN7, CLPTM1, CLUH, CMTR1, CNOT12, COL18A1, COPG1, CTNNA1, DDB1, DHX38, DNM2, DVL3,
EIF3B, EIF4G1, EIF4H, ERF, FAM168B, FBXL19, FLII, FURIN, GAA, GAK, GALNT2, GANAB, GBF1, GCN1, GLUD1, GNB2, GPR107, GRINA, GTF3C1, HDLBP, HIRA, HMGXB3, HNRNPL, HNRNPUL1, HTT,
HUWE1, INCENP, INF2, INPPL1, INTS1, ISY1-RAB43, KDM5C, KHSRP, KIAA2013, KLF16, LAMB2, LAMP1, LASP1, LMNA, LMNB2, LONP1, LRP1, LRP5, LRRC59, MAN1B1, MAPKAPK2, MGAT1, MGAT4B, MINK1, MOGS,
MPRIP, MYH9, MYO1C, NACC1, NAGLU, NCOR2, NDST1, NELFB, NFE2L1, NIBAN2, NOMO1, NOMO2, NOP9, NPLOC4, NUCB1, OGFR, OS9, P4HB, PC, PCNX3, PCYT2, PDIA4, PHRF1, PIEZO1, PKM,
PLCB3, PLEKHM2, PLOD3, PLXNB2, PLXND1, PNPLA6, PPP6R1, PPP6R2, PRKCSH, PRPF19, PRPF8, PRRC2A, PSMD3, PTBP1, PTPA, PTPN23, PTTG1IP, PXDC1, RAB35, RAB5C, RAD23B, RANGAP1, REXO1, RPTOR, RRBP1,
RUSF1, SBF1, SCAF1, SCRIB, SDF4, SEC16A, SEC61A1, SELENON, SEPTIN9, SKIC2, SLC12A4, SLC38A10, SLC39A14, SLC39A7, SLC4A2, SMG5, SND1, SNX33, SPTBN1, SREBF2, STRN4, SUPT5H, SUPT6H, SURF4, SYMPK,
SZRD1, TAOK2, TBC1D9B, TFE3, TGOLN2, TJP2, TM9SF4, TMBIM1, TMEM214, TMEM259, TMEM63B, TNS3, TPD52L2, TRAF7, TTYH3, U2AF2, UBR4, UPF1, USP5, WDR1, WDR81, XAB2, YKT6, ZC3H7B, ZDHHC5
